# 18310505-TableS1

Organism: Homo sapiens
Source: Harmonizome dataset GeneSigDB Published Gene Signatures
Set type: PubMedID
Association: gene-PubMedID associations by PubMedID of publication reporting gene signature
Measurement: association by data aggregation

Genes (717):
HEBP2, KCTD7, RAD17, SEPTIN8, CNTNAP2, POLQ, ICAM1, KDM6A, NUP43, PRPSAP2, RBM4B, SSX2IP, RNASE4, CDK1, MCAM, CDK20, MIR671, VPS9D1, FMR1, CENPU, HOXC4, ANXA3, PIPOX, STAC, E2F8,
PASK, KDM2A, NOC3L, MYBL1, PLAG1, C6, SELE, ANKRD12, TJP2, SMAD2, PICALM, ATP9A, DLEU2, PSMA7, ADAMTS9, ADD3, SOX17, SUCLG1, FERMT2, NEMP1, FAM53B, UBE2H, TDG, PGK2, SPX,
SAA1, ZNF267, MARCKS, TMEM183A, RABGAP1L, SMARCC1, ETS2, ATM, PDCD11, OS9, CDKN2A, SNN, SEC23IP, PPP6R2, METTL1, CRK, PRELP, CD22, UVRAG, SUPT5H, PYCR1, IRS4, NQO1, SLC35E3, EFNA4,
SLC7A11, PDIA4, GLMN, NSUN5, RN7SK, AGPAT2, RGCC, BIRC5, DLK1, ID1, TAS2R9, TACC1, MELK, SP3, AVPI1, METTL3, FZD2, MIA2, SLC19A3, CIDEC, PTPRD, COPB1, TOP3A, EIPR1, ORC6,
RPRD2, MAP7D1, RDH5, NUSAP1, DDR1, THG1L, SULT1C2, HTR2A, GPX4, GABARAPL1, MXRA7, RUSC1, TRMU, FADS3, ASPM, BAG1, ZFAND5, TNS1, MTF2, CD47, SPIDR, TSPAN31, UBE2B, GIN1, MIS18A,
ADH1B, ITM2C, TOP2A, PCNX4, EVL, CKAP2, ANP32E, NEFM, TK1, PLAAT3, RTN4, GRK3, TOPBP1, GBA1, ELMO2, DZIP1, NAGA, EPHB3, PNP, HCAR3, CABYR, CDC25B, TM7SF2, KLF6, C5orf15,
EEIG1, CCNA2, FHL1, ZNF107, AZGP1, NDUFB8, TPX2, PERP, NUP133, TUBB6, AFG2B, ADAMTS1, PAGR1, FEN1, CIDEA, GDF11, FOSL2, LGALS3, SOCS3, RBL1, FZD7, XDH, KCTD5, SLC31A2, PIGN,
SSR1, S100B, EFS, ZFP30, KNOP1, LAMP2, SRSF4, PIGP, SLC66A2, QKI, ARMCX5, RIDA, TUBD1, SOX9, MANF, IFNGR2, CDC6, DMAC2L, TIMM8A, TYMS, FRS2, CD28, DNMT3B, NAB2, PGD,
SMC2, DDX46, PPP6C, PPP3CB, CDT1, MAFF, NFYC, NCOA3, COL13A1, RHOQ, CUL7, LIPE, DNAJC16, CALM3, TM2D1, C1orf174, EZH2, SPAG9, HSPB7, UBE2A, ARHGEF9, VRK3, GPR107, RGL1, SAXO6,
MAGED4, C2CD3, FOXO3, PCLAF, PEG10, LRP8, CENPF, SEC23B, MRM2, GNG7, PPM1A, RNGTT, ATP7A, SUMO2, PTK7, CLEC4A, RECQL, TFPT, MSL3, PRMT2, GINS2, LDLR, HJURP, CDK10, GYG2,
CORT, PLOD2, CEP55, BIRC7, BMPER, ZNF334, CAPN6, NUCB2, IL6ST, TIAM1, HBB, FBXO22, MAOA, RAD51AP1, CFLAR, SYDE1, PKNOX2, CXCL2, SORBS1, EIF2S1, MAGEF1, HNRNPA1, PLK4, POLE2, ECHDC3,
KLF4, GPC5, BUB1B, PECR, ASB1, MYO1C, PHF8, RSRP1, PDCD4, GALE, SPSB1, ARHGAP11A, NPAT, GBF1, PAFAH1B1, MT1E, EMC3, WNT5B, BCL7B, SLC25A16, SIPA1L3, CLGN, HADH, MDM2, GLUL,
ZNF623, LSM5, CYB5A, GGA1, ATF5, AGMAT, ZNF492, URI1, GGA2, DSG2, GMNN, FOXD1, TMED9, GGCT, GCLM, RFX5, TBC1D5, TATDN2, ARHGEF15, TRO, TUBB4B, DENND2B, SPTBN1, MT1M, PLAAT4,
PNISR, ADGRG1, VCAN, KIF20A, IL6, SOD1, LIMCH1, BAG3, TRANK1, BMP2K, EPB41L4B, C11orf24, ARL6IP4, RAB3GAP1, SH3GL2, AHNAK, PGRMC1, NNAT, BLNK, MANEA, SON, ZNF200, CLK2, MCM2, MKI67,
CSN1S1, ORC5, CYP2E1, TMEM230, STAT3, STON1, PMEPA1, IRS2, ARHGAP4, TMEM45A, ACAP2, FNIP1, KIF23, RBPMS, DMTN, GPHRB, KNTC1, DNAJC9, ZWINT, WNK1, DAPP1, SEC24D, PCYOX1L, MYOC, BUB1,
HMGN1P26, DDX49, DCP2, NPM3, B3GALNT1, ARMCX6, GPX7, S100A8, STBD1, PTPN11, MBD4, MARS1, NSUN5P1, CSDE1, EPM2AIP1, STX11, FCF1, STAG2, POLR3B, SDC1, ETF1, ZNF93, OSBPL1A, ZZZ3, TMF1,
ST6GALNAC4, LIG1, DHRS12, PIAS3, RETSAT, RPS10P2, ABHD10, ITPKC, TXNL4B, FAS, ACSL1, COL4A5, DCAF15, C1orf115, POLD2, BNIP3L, PTEN, MAOB, IL11RA, MAP2K6, WASF3, GALC, LAX1, MAD2L1, FAM216A,
SLCO4A1, POLR2E, CCT2, HMMR, ITSN1, EEF1AKMT3, CSF3R, HEMK1, CTR9, DTL, H3-3B, DUSP10, VDAC1, THBD, POLR3D, IL9R, SOCS2, P3H4, EXTL2, RPS19, ASIC1, IKBKB, GLT8D1, ACACB, COL5A2,
YEATS2, PBK, ZNF551, DCLRE1C, CYP27B1, CCNT2, PTGER3, TM4SF1, LYPLA1, BMP2, EPAS1, BTAF1, SERPINE2, APAF1, ANG, COL3A1, JUNB, COL5A1, SHMT2, ATF7IP, CD302, HBA1, HS2ST1, WIPF1, APOBEC3C,
CLCA2, CA12, MED20, KIF2C, WNT5A, SYNRG, MTARC1, RCN3, SLC29A1, PDE3B, AVIL, GSN, KPNB1, EYA1, SLC35B1, CTDSP2, SFXN1, IL1R1, PFKFB3, ERP29, LUC7L3, CKMT1A, UBE2D3, ZWILCH, SLC35G2,
AURKA, DEPP1, NECAP2, CDV3, TMEM163, OGG1, S100A12, FOLH1, HAUS5, PON1, LINC00312, TEFM, WDR6, PRPS2, DGCR2, SUZ12, BRCA2, TIA1, SLC6A14, ALDH2, RHOQP2, CDK14, SLC2A10, FKBP10, KIF20B,
ZFYVE16, NCSTN, ACAT1, TSPAN8, RACGAP1, CEP57, FIRRM, RNF8, ZNF184, UGP2, TCF3, HIGD1A, ID4, LAGE3, PGF, DLC1, TXNDC15, YBX3, CX3CL1, MPZL1, ATP5F1C, MCM5, GPD1L, ZMAT3, POLG2,
TNIP1, RRM2, TLK1, TSFM, UFL1, TESK1, ADCY7, TKT, FIP1L1, KIF11, MAN1B1, CHEK1, PSMC3, OXSM, GRIN2B, DFFB, SEPTIN10P1, HMGB3, CALB2, PEX5, RASIP1, TASL, MARCKSL1, TNNI3K, METTL18,
ENTR1, VAMP3, ZNF292, PPIP5K2, TMEM156, TPD52, CSF3, POGLUT2, YES1, CHPF, PPP2R1B, RFC5, CMKLR1, GUSBP1, CALM1, BRD8, CCND2, SEPTIN6, TSPAN3, TRAF3IP3, ZNF248, ADGRF5, MCM4, SPAG4, AP1G1,
GLYAT, CDC23, MED14, ABHD5, HMG20A, PFKFB1, SHCBP1, IGLV3-10, CXCL13, PARVA, CIT, ARPP19, UBE2D2, ITGB1BP1, CACYBP, THBS1, INTS7, SUCO, ECPAS, RMI1, C2CD2, TMED3, COL1A1, FAH, DNAJB1,
ZBED5, NQO2, KLF11, CCN5, HBG2, SMC4, ADORA2B, IGHG1, FER1L4, GNAO1, S100A1, SMOX, DOCK10, ZNF692, HSPA13, C4B, ZIC1, BTN3A1, MTO1, AP3M2, INTS8, ZNF573, PARPBP, CREBZF, AQP7,
OGT, DDOST, NDC80, MAT2A, MMD, DSN1, PEX12, PMM1, RAB15, RXRA, DCK, EIF1, ZNF227, EIF2AK3, BARD1, CAT, VTI1B, CHTOP, PALM2AKAP2, SERP1, GCLC, YEATS4, SPATS2, PEMT, DVL2,
NOL8, MT1G, PRC1, PHTF2, LEP, TRA2B, TUBB2B, CPSF6, RDX, CAVIN1, IQCK, KHDC4, RGS1, LMCD1, ABRAXAS2, ACO1, PCDH7, DDX23, ESD, CTNNAL1, MFAP2, RABEP2, NCAPG, CDK4, KAZALD1,
FANCI, GRPEL1, SETDB1, GNAI1, SKA1, MIIP, PCDH9, MGAT2, PLXNA3, ZBTB39, MYC, FABP7, CENPQ, MARCHF2, AMBRA1, RPAP3, APOBEC3B

Study: PMID:18310505
Link: http://genesigdb.org/genesigdb/signaturedetail.jsp?signatureId=18310505-TableS1
